Gene set: Semliki Forest virus NTPase
Species: Homo sapiens
Database: Enrichr library Virus-Host PPI P-HIPSTer 2020
Set type: human proteins that interact, or are predicted to interact, with a virus or viral protein
Resource: http://phipster.org/

Genes (14):
- BRCA1 (BRCA1 DNA repair associated)
- CBX5 (chromobox 5)
- G3BP1 (G3BP stress granule assembly factor 1)
- G3BP2 (G3BP stress granule assembly factor 2)
- GRB2 (growth factor receptor bound protein 2)
- ITGA4 (integrin subunit alpha 4)
- SFN (stratifin)
- VHL (von Hippel-Lindau tumor suppressor)
- YWHAB (tyrosine 3-monooxygenase/tryptophan 5-monooxygenase activation protein beta)
- YWHAE (tyrosine 3-monooxygenase/tryptophan 5-monooxygenase activation protein epsilon)
- YWHAG (tyrosine 3-monooxygenase/tryptophan 5-monooxygenase activation protein gamma)
- YWHAH (tyrosine 3-monooxygenase/tryptophan 5-monooxygenase activation protein eta)
- YWHAQ (tyrosine 3-monooxygenase/tryptophan 5-monooxygenase activation protein theta)
- YWHAZ (tyrosine 3-monooxygenase/tryptophan 5-monooxygenase activation protein zeta)
